# negative regulation of meiotic cell cycle (GO:0051447)

Organism: Caenorhabditis elegans
Source: WormEnrichr library GO Biological Process GeneRIF Predicted zscore
Set type: genes predicted for the term from their co-expression with genes already linked to it

Genes (200):
R09A8.2, egg-6, air-1, Y14H12B.2, gln-6, ced-3, ZK616.5, zhp-4, F26A1.1, T12G3.6, tdpt-1, Y18D10A.11, mip-1, gpd-1, orc-4, snpc-1.2, ari-1.4, rbg-3, cdc-48.1, tdc-1, D1044.6, F48A11.4, F18A1.7, R07B7.2, cpar-1,
F56C9.3, mex-5, sqv-5, sun-1, wdr-5.3, pup-2, trcs-1, gon-14, tcab-1, sup-17, ent-5, ifet-1, gldi-5, nos-1, skr-17, meg-3, pold-1, puf-3, cpb-3, such-1, puf-5, oma-2, mre-11, ntl-2.2, xnd-1,
meg-1, pie-1, hpr-17, let-99, gln-5, gld-3, rad-54.L, usip-1, rcor-1, hmg-20, egg-2, scc-1, C04B4.2, oops-1, cye-1, F41G3.6, W06B4.1, egg-3, C27C12.3, egg-1, syp-5, cey-2, cbd-1, F02E8.4, mex-6,
klp-18, nish-1, W03C9.2, puf-11, fbxa-206, nefr-1, nasp-2, pos-1, syp-4, orc-1, puf-7, C50E3.5, C08F8.3, apx-1, T22D1.5, nemp-1, hpo-40, C16C10.1, rnp-8, cey-3, gyg-2, cyb-2.2, rme-2, K09E3.7, C49F5.6,
T01C3.3, deps-1, klc-1, F56C9.6, pgap-1, dvc-1, R04D3.3, glp-1, bath-30, rde-3, plk-1, gras-1, wee-1.3, zyg-11, abi-1, ima-1, puf-6, samp-1, hmg-12, R02F2.4, mrp-4, par-3, mbtr-1, mig-5, picc-1,
rga-3, gei-14, meg-4, ced-2, B0261.7, dut-1, ztf-1, cec-10, ZK973.1, puf-10, hxk-1, T13F2.6, wago-1, T24D1.2, fem-3, spn-4, cpna-3, F23D12.2, daf-18, ztf-8, alg-5, mex-1, cgh-1, lotr-1, F26G5.1,
zipt-7.1, T24D1.3, F26G1.1, zif-1, cdc-7, zwl-1, har-2, marc-3, pgm-3, aka-1, gpd-4, F31F6.2, icp-1, gla-3, ptr-2, C16C8.12, ooc-3, swah-1, memi-1, K12D12.5, cpg-1, ima-2, memi-3, memi-2, era-1,
ZC53.1, cdc-25.1, acs-13, tbp-1, asps-1, F07H5.10, Y43E12A.3, mip-2, C27D9.1, hrde-1, trcs-2, C13G5.2, F55A11.7, C50B6.3, meg-2, cyb-2.1, H04D03.2, hop-1, mina-1, W05F2.6, inx-22, dgtr-1, kca-1, rmh-1, fsn-1
